DL-DOPA
Homo sapiens, DSigDB

Evidence: ChEMBL activity

Targets (8):
- ALOX15 (arachidonate 15-lipoxygenase): Potency 3981.1 nM
- APEX1 (apurinic/apyrimidinic endodeoxyribonuclease 1): Potency 158.5 nM
- BLM (BLM RecQ like helicase): Potency 8912.5 nM
- CBFB (core-binding factor subunit beta): Potency 1122.0 nM
- HSD17B10 (hydroxysteroid 17-beta dehydrogenase 10): Potency 12589.3 nM
- MAPT (microtubule associated protein tau): Potency 17782.8 nM; Potency 25118.9 nM; Potency 11220.2 nM
- RECQL (RecQ like helicase): Potency 2511.9 nM
- RUNX1 (RUNX family transcription factor 1): Potency 1122.0 nM
